microRNA set: GO0009888 tissue development
Species: Mus musculus
Database: miEAA, miRWalk GO mature

microRNAs (25):
mmu-let-7c-5p, mmu-miR-106b-5p, mmu-miR-124-3p, mmu-miR-139-5p, mmu-miR-149-5p, mmu-miR-15a-5p, mmu-miR-17-5p, mmu-miR-181a-5p, mmu-miR-19b-3p, mmu-miR-20a-5p, mmu-miR-219a-5p, mmu-miR-223-3p, mmu-miR-24-3p, mmu-miR-26a-5p, mmu-miR-297a-5p, mmu-miR-301b-3p, mmu-miR-30e-5p, mmu-miR-340-5p, mmu-miR-34b-5p, mmu-miR-362-5p, mmu-miR-486a-5p, mmu-miR-541-5p, mmu-miR-758-3p, mmu-miR-7b-5p, mmu-miR-9-5p
